Monocyte, Blood, Chronic myeloid leukemia
Homo sapiens, CellMarker 2.0

Cell Ontology: CL:0000576
Papers: Characterization of p190-Bcr-Abl chronic myeloid leukemia reveals specific signaling pathways and therapeutic targets. Leukemia 2020 (PMID 33168949)
Tissue: Blood
Condition: Chronic myeloid leukemia

Marker genes (1):
- Ly6c: experiment (PMID 33168949)
